Gene set: Traumatic amputation
Species: Homo sapiens
Database: Enrichr library PheWeb 2019
Set type: genes mapped to variants associated with a trait
Resource: http://pheweb.sph.umich.edu/

Genes (10):
BMP3, CELF2, CEMIP, CFAP299, ERVV-2, MGAT5B, NMBR, PPP2R2A, PSD4, VEGFC
